Regulator (lncRNA or gene): ZFPM2-AS1 (ZFPM2 antisense RNA 1)
Species: Homo sapiens
Database: LncTarD

Positively regulated targets (3):
- HOXA1 (homeobox A1): Retinoblastoma, ceRNA(miR-515), WNT/beta-catenin signaling pathway(+); PMID 32561925
- TRIM24 (tripartite motif containing 24): Colorectal cancer, sponge, cancer progression(+); PMID 33300060
- MIF (macrophage migration inhibitory factor): Gastric cancer, interact with protein, cancer progression(+);p53 signaling pathway(-); PMID 29985481

Negatively regulated targets (1):
- MIR137 (microRNA 137): Renal cell carcinoma, cancer progression(+);apoptosis process(-); PMID 31298319
